Organism: Homo sapiens
Source: Harmonizome dataset GeneRIF Biological Term Annotations
Set type: biological term
Association: gene-biological term associations from literature-supported statements describing functions of genes
Measurement: association by literature curation

Genes (102):
- NPM1 (nucleophosmin 1)
- IL17A (interleukin 17A)
- IL15RA (interleukin 15 receptor subunit alpha)
- TGFB1 (transforming growth factor beta 1)
- FGFR3 (fibroblast growth factor receptor 3)
- TP53 (tumor protein p53)
- TNF (tumor necrosis factor)
- FASLG (Fas ligand)
- CLU (clusterin)
- CRP (C-reactive protein)
- FABP4 (fatty acid binding protein 4)
- TGFBR2 (transforming growth factor beta receptor 2)
- GJA1 (gap junction protein alpha 1)
- AMH (anti-Mullerian hormone)
- SIM1 (SIM bHLH transcription factor 1)
- PTCH1 (patched 1)
- TRIM72 (tripartite motif containing 72)
- IGFBP1 (insulin like growth factor binding protein 1)
- AR (androgen receptor)
- USF1 (upstream transcription factor 1)
- VKORC1 (vitamin K epoxide reductase complex subunit 1)
- ADRB3 (adrenoceptor beta 3)
- IFNG (interferon gamma)
- ATOH1 (atonal bHLH transcription factor 1)
- ANGPT2 (angiopoietin 2)
- OPRD1 (opioid receptor delta 1)
- DMPK (DM1 protein kinase)
- PTH (parathyroid hormone)
- ESAM (endothelial cell adhesion molecule)
- COMT (catechol-O-methyltransferase)
- IL10 (interleukin 10)
- DYSF (dysferlin)
- MAOB (monoamine oxidase B)
- P2RY1 (purinergic receptor P2Y1)
- FKBP5 (FKBP prolyl isomerase 5)
- HTT (huntingtin)
- ESR1 (estrogen receptor 1)
- INS (insulin)
- CHI3L1 (chitinase 3 like 1)
- VDR (vitamin D receptor)
- ACE (angiotensin I converting enzyme)
- FTO (FTO alpha-ketoglutarate dependent dioxygenase)
- ADRB2 (adrenoceptor beta 2)
- KLF4 (KLF transcription factor 4)
- VEGFA (vascular endothelial growth factor A)
- ADIPOQ (adiponectin, C1Q and collagen domain containing)
- BID (BH3 interacting domain death agonist)
- PGF (placental growth factor)
- IHH (Indian hedgehog signaling molecule)
- APOE (apolipoprotein E)
- OPRK1 (opioid receptor kappa 1)
- MAPT (microtubule associated protein tau)
- LEPR (leptin receptor)
- CXCL12 (C-X-C motif chemokine ligand 12)
- ANXA1 (annexin A1)
- BMP2 (bone morphogenetic protein 2)
- IGF2 (insulin like growth factor 2)
- COL17A1 (collagen type XVII alpha 1 chain)
- SLC6A4 (solute carrier family 6 member 4)
- FLT1 (fms related receptor tyrosine kinase 1)
- SERPINA1 (serpin family A member 1)
- TNNT2 (troponin T2, cardiac type)
- GHSR (growth hormone secretagogue receptor)
- NPY2R (neuropeptide Y receptor Y2)
- ADRB1 (adrenoceptor beta 1)
- IL12B (interleukin 12B)
- SOD1 (superoxide dismutase 1)
- IGFBP2 (insulin like growth factor binding protein 2)
- LRRK2 (leucine rich repeat kinase 2)
- RBP4 (retinol binding protein 4)
- NRG1 (neuregulin 1)
- NPY (neuropeptide Y)
- PALS1 (protein associated with LIN7 1, MAGUK p55 family member)
- MTHFR (methylenetetrahydrofolate reductase)
- ENPP1 (ectonucleotide pyrophosphatase/phosphodiesterase 1)
- IL6 (interleukin 6)
- APP (amyloid beta precursor protein)
- MTTP (microsomal triglyceride transfer protein)
- NEDD4L (NEDD4 like E3 ubiquitin protein ligase)
- AHSG (alpha 2-HS glycoprotein)
- ERBB2 (erb-b2 receptor tyrosine kinase 2)
- SLC6A3 (solute carrier family 6 member 3)
- KIT (KIT proto-oncogene, receptor tyrosine kinase)
- GAB1 (GRB2 associated binding protein 1)
- CRHR1 (corticotropin releasing hormone receptor 1)
- LHX9 (LIM homeobox 9)
- OPRM1 (opioid receptor mu 1)
- GRN (granulin precursor)
- NAMPT (nicotinamide phosphoribosyltransferase)
- AIRE (autoimmune regulator)
- IGF1 (insulin like growth factor 1)
- GH1 (growth hormone 1)
- LPL (lipoprotein lipase)
- MT-ND2 (mitochondrially encoded NADH dehydrogenase 2)
- CFL2 (cofilin 2)
- FOXO3 (forkhead box O3)
- NPPB (natriuretic peptide B)
- TCF7L2 (transcription factor 7 like 2)
- COL6A1 (collagen type VI alpha 1 chain)
- IDO1 (indoleamine 2,3-dioxygenase 1)
- KRT1 (keratin 1)
- BMP4 (bone morphogenetic protein 4)

Set: longitudinal
